Transcription factor: ZNF19 (zinc finger protein 19)
Species: Homo sapiens
Database: ChEA3 tissue library, adipose
Content: genes co-expressed with the factor in samples of this tissue

Co-expressed genes (299):
TPTE2P2, RP11-308D16.2, FRRS1L, LINC00680, POLR1HASP, FER1L5, BMS1P1, SMIM31, SMIM8, INSL6, RP13-726E6.2, IQANK1, SPDYE1, SHISAL2A, UHRF2P1, SLC71A3P, RP11-52B19.10, NBPF1, TAOK1, TTC6, SRARP, CECR7, RP3-449O17.1, ANKRD20A5P, RP5-1063M23.3,
KIF27, GPR37L1, GUSBP2, LASP1NB, SPDYE5, ZNF765, DNM1P51, RP11-849H4.2, TRIM17, PARGP1, TUNAR, PKD2L2, TSGA13, RP11-507M3.1, ZNF785, AC156455.2, ZNF154, IQCC, GABRG3, AC093642.5, NKAPP1, ZC3H12B, ADAM20P1, SCIMP, RP11-381O7.3,
SUGT1, ZNF525, RP11-586D19.1, ZNF701, SCG3, ZC3H6, METTL21EP, HSD17B2, BMS1P2, SYNE4, IFT38, CSPG4P10, CC2D2B, MRPS17P1, SCN1A, ZC3H10, FRG1HP, SHISA6, AMZ1, WHAMMP3, GTF2IP12, RP11-574E24.3, DET1, VSTM2A, CROCCP3,
ZNF385C, LRRC37B, ASXL3, TIMM23B, RP11-353N4.5, TNR, CHFR, PPP2R2B, ZNF969P, RP11-458D21.5, ZNF675, DUXAP9, PDPK2P, LRRC37BP1, BEAN1, RP11-236F9.2, AC005154.7, RP11-755J8.1, ZNF839, HLA-L, MATN1, CARD14, CSNK1G1, RGS8, R3HDM2,
MUC22, TAF1, RP11-515E23.1, SLC68A1, ALG1L2, MED6, HNRNPA1P76, ATP6AP1L, SRGAP2, RP11-465B22.3, RP11-1023L17.1, RPL23AP32, NFATC3, OPRD1, CTTNBP2NL, CSPG4P11, C4orf50, DNAAF4, ANKRD20A1, TIRAP, CASP8AP2, AC006116.20, CTB-167G5.6, KCNJ13, RUNDC3A,
DLEU1, RP11-506B6.7, SRGAP3, ZNF718, CTXND1, CTD-2311M21.2, CCDC32, ADAM21, RP5-1059H15.1, ZPR1P1, EEF1DP7, RPL23AP18, SLC6A17, GOLGA2P11, ACKR5, KCNJ10, SERTAD4BP, ZNF611, TMEM191C, PMM2, IGSF5, SPECC1L-ADORA2A, RP11-184J23.2, AC007875.2, KRT18P31,
RP11-295P9.13, OR2A1, SUGT1P3, TAS2R12P, CCDC148, RPL23AP87, OR51K1P, RP3-454G6.2, CTNNA2, CYP17A1, SDHAP1, BMS1P4, SYT16, FUT4, STPG4, PTPRVP, SBF2, CFAP47, ANKRD18A, FAM161B, RP11-346M5.1, DIP2C-AS1, RP11-481L19.3, CD99P1, NUDT3,
KCNQ2, HMBOX1, ASRGL1, LRRC74BNL, BMS1P17, RP1-131F15.2, NKX6-2, FAM90A12, CPSF1P1, LINC00674, UBE2Q2P1, ZNF101P2, ZNF839P1, RP11-686G8.1, ZNF773, RP11-574K11.31, ENPP7P5, RP11-17M15.2, RP11-23J9.7, AC129778.2, RRN3P2, CHMP1B2P, DYNAP, BMS1P22, SIGLEC11,
RP11-551L14.4, CCDC196, DFFB, CCDC175, RHBDL2, RP11-497H16.7, RP11-43F13.1, CTD-2562G15.2, LRRC37A3, CLSTN2, RP11-119D9.4, NR2E3, USP3, RSU1P2, ENPP7P1, SPAAR, PRSS51, CYP4A11, MGAM2, GANC, CH17-472G23.2, GRIP2, MCPH1, ZP3RP, RP11-260N14.1,
ANOS2P, ERICH3, RP11-848P1.9, RP11-885B4.2, TRIM31, AC130709.1, RP13-210D15.4, RP11-466F5.6, HAPSTR1, OR52H2P, RCL1, SLC25A34, SYT13, SERTM2, CCDC150P1, RPL13P6, KRT18P60, BP-2171C21.2, OR2A42, CALCB, PDXDC2P, CDH9, RP11-100G15.12, AC007283.4, KCNC2,
XKR7, RPL23AP34, GHRL, RP11-697N18.3, ZNF608, SLC5A1, TCTN2, NYAP2, SERPINA15P, ANKRD20A3P, BMS1, TPBGL, RBFOX1, RRN3P3, CTD-2207L17.1, RP11-433C9.3, RP11-508N22.9, CEP164P1, UBE2Q2P6, OR2A4, SPDYE18, RP11-403I13.4, RPL23AP11, ZCCHC18, ALPP,
HMGN2P35, RPS10P14, RP11-1277A3.2, SEPTIN14P19, EVX1, KRT18P7, AF011889.5, AGO2, ERVFRD-1, RP11-330M2.4, GPR61, AC092835.2, CLVS2, KIF28P, LCT, LDC1P, IGHEP2, GJA9, AGAP13P, RPS10P28, SPINK7, ZFP90, KIZ, YTHDF3
